Organism: Mus musculus
Source: miEAA, GO Annotations mature

microRNAs (1):
- mmu-miR-133a-3p

microRNA set: regulation of membrane repolarization during ventricular cardiac muscle cell action potential (GO:1905024)
